Organism: Rattus norvegicus
Source: Rat Genome Database disease ontology annotations
Evidence codes: ISO sequence orthology

Genes annotated directly (1):
- Tlr4 (toll-like receptor 4): susceptibility, ISO PMID:22085193

Disease: Acne Conglobata
Severe and chronic form of acne characterized by large, burrowing abscesses associated with disfigurement.
Identifier: DOID:9000843
Synonyms: Acne Conglobatas
Parent terms: is a acne
